normal protein localization to telomere during meiosis
Schizosaccharomyces pombe, PomBase single-locus phenotype annotations

A cell phenotype in which the localization of a protein to the telomere of a chromosome is normal (i.e. indistinguishable from wild type) during one or both meiotic nuclear divisions.

Identifier: FYPO:0004195
Synonyms: normal protein localisation to chromosome, telomeric region, during meiosis; normal protein localisation to telomere during meiosis; normal protein localization to chromosome, telomeric region, during meiosis; normal protein localization to telomere during meiotic nuclear division
Parent terms: is a normal protein localization during meiotic cell cycle

Genes whose perturbation gives this phenotype (2):
- rap1 (telomere-binding protein Rap1): rap1delta (deletion, microscopy) PMID:11676924
- mcp6 (horsetail movement protein Hrs1/Mcp6): mcp6delta (deletion, microscopy) PMID:15654021
